GO term: clathrin-cargo adaptor activity
Species: Candida dubliniensis CD36
Database: Gene Ontology annotations
Description: Bringing together a cargo protein with clathrin, responsible for the formation of endocytic vesicles.
Identifier: GO:0035615
Synonyms: clathrin adaptor activity; clathrin-associated adaptor activity
Parent terms: is a cargo adaptor activity
Aspect: molecular function
Evidence codes: IEA electronic annotation

Genes annotated directly (2):
- CD36_30650 (uncharacterized protein): enables, IEA
- CD36_07070 (uncharacterized protein): enables, IEA
